Organism: Danio rerio
Source: Alliance of Genome Resources disease annotations
Evidence codes: IEA electronic annotation

Associated genes (2):
- hif1aa (hypoxia inducible factor 1 subunit alpha a): marker via orthology, IEA based on HIF1A (Hsa)
- hif1ab (hypoxia inducible factor 1 subunit alpha b): marker via orthology, IEA based on HIF1A (Hsa)

Disease: olfactory neuroblastoma
A malignant olfactory neuroblastoma arising from the olfactory epithelium of the superior nasal cavity and cribriform plate. It is uncommon (3% of nasal tumors) and rarely is associated with the production of excess hormones (e.g., SIADH, Cushing Syndrome). It has a high propensity for multiple local recurrences and bony metastases. (From Holland et al., Cancer Medicine, 3rd ed, p1245; J Laryngol Otol 1998 Jul;112(7):628-33)
Identifier: DOID:369
Synonyms: Aesthesioneuroblastoma; aesthesioneuroblastomas; asthesioneuroblastoma; Esthesioneuroblastoma; Esthesioneuroblastomas; esthesioneuroepithelioma
Parent terms: is a olfactory nerve disease; is a malignant olfactory nerve neoplasm; is a neuroblastoma
